# intrinsic apoptotic signaling pathway in response to endoplasmic reticulum stress

Organism: Sus scrofa
Source: Gene Ontology annotations
Aspect: biological process
Evidence codes: IBA biological aspect of ancestor; IEA electronic annotation; ISS sequence or structural similarity

The series of molecular signals in which an intracellular signal is conveyed to trigger the apoptotic death of a cell. The pathway is induced in response to a stimulus indicating endoplasmic reticulum (ER) stress, and ends when the execution phase of apoptosis is triggered. ER stress usually results from the accumulation of unfolded or misfolded proteins in the ER lumen.

Genes annotated directly (6):
- ERO1A (endoplasmic reticulum oxidoreductase 1 alpha): involved in, IEA; ISS
- TMEM117 (transmembrane protein 117): involved in, IBA; IEA
- BBC3 (BCL2 binding component 3): involved in, IBA; IEA
- BAG6 (BAG cochaperone 6): involved in, IEA; ISS
- MAP3K5 (mitogen-activated protein kinase kinase kinase 5): involved in, IBA; IEA
- ERN2 (endoplasmic reticulum to nucleus signaling 2): involved in, IBA

Genes annotated directly: involved in, IEA (8):
- ATF4 (activating transcription factor 4)
- BAK1 (BCL2 antagonist/killer 1)
- BRSK2 (BR serine/threonine kinase 2)
- CHAC1 (ChaC glutathione specific gamma-glutamylcyclotransferase 1)
- DAB2IP (DAB2 interacting protein)
- ITPR1 (inositol 1,4,5-trisphosphate receptor type 1)
- SELENOK (selenoprotein K)
- TMEM238L (transmembrane protein 238 like)

Identifier: GO:0070059
Synonyms: apoptosis in response to ER stress; apoptosis triggered by ER stress; endoplasmic reticulum stress-induced apoptosis; ER stress-induced apoptosis; intrinsic apoptotic signaling pathway induced by endoplasmic reticulum stress
Parent terms: is a response to endoplasmic reticulum stress; is a intrinsic apoptotic signaling pathway
